GO term: integrin alphav-beta1 complex
Species: Macaca mulatta
Database: Gene Ontology annotations
Description: An integrin complex that comprises one alphav subunit and one beta1 subunit.
Identifier: GO:0034682
Synonyms: alphav-beta1 integrin complex
Parent terms: is a integrin complex
Aspect: cellular component
Evidence codes: IBA biological aspect of ancestor; IEA electronic annotation

Genes annotated directly (2):
- ITGAV (integrin subunit alpha V): part of, IBA; IEA
- ITGB1 (integrin subunit beta 1): part of, IEA
